# acyl-CoA desaturase activity

Organism: Gallus gallus
Source: Gene Ontology annotations
Aspect: molecular function
Evidence codes: IEA electronic annotation

Catalysis of the reaction: acyl-CoA + reduced acceptor + O2 = desaturated-acyl-CoA + acceptor + 2 H2O.

Genes annotated directly (1):
- SCD5 (stearoyl-CoA desaturase 5): enables, IEA

Further genes annotated to more specific terms (1):
SCD

Identifier: GO:0016215
Parent terms: is a oxidoreductase activity, acting on paired donors, with oxidation of a pair of donors resulting in the reduction of molecular oxygen to two molecules of water
Child terms with annotated genes: stearoyl-CoA 9-desaturase activity (2); palmitoyl-CoA 9-desaturase activity (1)
